Transcription factor: ZNF528 (zinc finger protein 528)
Species: Homo sapiens
Database: ChEA3 tissue library, muscle
Content: genes co-expressed with the factor in samples of this tissue

Co-expressed genes (300):
ZNF559 TRIM4 SECISBP2L ZNF621 RUFY2 VPS13B KRABD5 TBCK POFUT3 SLC30A4 ZNF667 CCDC144BP FER SLC38A6 ZNF568 PCDHGA6 CPLANE1 ZNF441 ALPK1 FRG1HP ZNF37A VTI1A ZNF470 KIAA0825 GDAP2
THADA ZNF439 CC2D2A CEP126 ZNF605 SLC33A1 ZNF426 TRPM7 MAP3K13 CCL28 DNAI4 ZNF559-ZNF177 ZNF780A MR1 ZNF234 ZNF225 RNASEL GK5 AC063976.7 ATM ZNF280D NEGR1 FBXL20 DTWD1 ZNF773
CEP57L1 ANKRD36 PIK3C3 USP8 FAM151B ZNF81 TYW5 SHPRH CCDC171 TTC39B ZNF224 TOR1AIP2 TRNT1 RP11-9J18.1 CARF KIN ZNF585B CDC42BPA ZMYM6 GPALPP1 ZNF583 PUS7L ZNF736 ANGEL2 DRC9
ZNF347 ZNF717 INPP5B CASP8 KCTD18 ZNF585A HOOK3 REV3L DNAL1 SLC35D4 POLK PHC3 ZNF283 ZNF264 CENPC FBXL2 CCDC66 BCLAF3 ZFP14 EFHC1 WDR5B GCC2 AGO3 CTD-2026D20.3 PEAK1
ZNF674 DLEU1 ZNF221 PLEKHA3 SANBR MCM9 ANKRD36B PLA2R1 ZNF562 SLC35A3 TMEM138 MBD5 RPL23AP82 ZNF557 SMAD2 CYP20A1 ZNF506 STXBP4 ALG11 NPHP3 CCDC90B MON2 NAPG PIGB ZNF487
SDCCAG8 ZNF829 ZNF284 AHI1 ZNF570 ZNF791 ANKRD36C ZNF546 PTPN14 ZNF37BP CHD9 EVI5 FAM120C FMO5 NBEAL1 AC000367.1 RP11-1023L17.1 BBIP1 TBC1D12 RRN3P1 ZNF430 GABPB2 NEK1 TRIP11 PURA
FBXO22 AP3B2 ANKRD12 ZFP82 ZNF765 ZNF766 LINS1 PRDM5 RELCH PCNX4 CLN5 CA5B UGGT2 RBMS3 TRIM38 PFN1P2 SBF2 SUMF1 AL354822.1 VPS13C ZNF891 MAP3K2 TRDMT1 ZNF440 PCDHGB3
INTS6 TIGD1 MIGA1 RP11-386I23.1 MTAP USP34 ZNF880 HLA-L PCDHGA5 METTL8 ANKRD44 PPIP5K2 CSPG4P12 ABCA9 IHO1 ZBTB37 ZNF490 ERCC6L2 ZNF44 LRRC57 TPRXL AK9 NBPF9 AFG2A ZNF814
SGK3 RSPRY1 SH3YL1 CCDC186 ZNF626 ZNF527 POU5F2 RP11-124L9.2 ZNF268 GVQW1 SCAF11 CEP89 NAALADL2 CEP162 ZNF365 NPAT ZNF841 CD160 BAZ2B ERVW-1 TMC2 SNX29P2 TFPI HFE RP11-15J10.8
DST WFDC11 MLANA APLF FAM227A TEX35 ICE2 TRPM3 ALG14 ZNF432 FERRY3 CATSPERT ZNF660 TLCD2 DDHD1 ARFGEF1 SLC60A2 MKLN1 APC HACD4 PDE12 RPGRIP1L CCDC144A ANKLE1 TSPAN10
RP11-705C15.2 PROX2 ATR C2orf81 RP11-646I6.3 ZNF549 ITPR2 SCAI MOSPD2 CREBRF ZNF493 RP11-453N18.1 WHAMMP3 ZNF101 ZNF483 EFCAB5 SFT2D2 TMEM154 CHP2 CNOT2 FAM106A RP11-484L7.2 ZNF573 RAPGEF6 ZNF136
RAB22A ZNF665 CACNB4 DMXL1 METTL6 ZNF26 CFAP70 UEVLD ZNF558 MPLKIP SLC35E3 PGBD2 SMIM14 MYO9A ZNF417 ARHGEF12 PEX26 ZNF616 ZNF529 ZBED6 BMS1P1 EFCAB11 MLH3 PUS10 ATP6V0A2
